drug binding
Mus musculus, miEAA, miRPathDB GO Molecular function mature

microRNAs (2):
mmu-miR-151-5p mmu-miR-1948-3p
